# B cell, Heart

Organism: Homo sapiens
Source: CellMarker 2.0
Tissue: Heart
Condition: normal

Marker genes (1):
- BCL11B (BCL11 transcription factor B): experiment (PMID 35258704)

Cell Ontology: CL:0000236
Papers: Uncovering the molecular identity of cardiosphere-derived cells (CDCs) by single-cell RNA sequencing. Basic research in cardiology 2022 (PMID 35258704)
